Set: HP_SUPERNUMERARY_SPLEENS
Species: Homo sapiens
Database: MSigDB 2026.2.Hs, Human Phenotype Ontology
Description: Supernumerary spleens. The presence of two or more accessory spleens. [https://orcid.org/0000-0002-0736-9199]
Exact source: HP:0009799

Members (109):
- HYLS1 (HYLS1 centriolar and ciliogenesis associated)
- CACHD1 (cache domain containing 1)
- RFWD3 (ring finger and WD repeat domain 3)
- DNAH11 (dynein axonemal heavy chain 11)
- TCTN2 (tectonic family member 2)
- TCTN3 (tectonic family member 3)
- ESCO2 (establishment of sister chromatid cohesion N-acetyltransferase 2)
- MCIDAS (multiciliate differentiation and DNA synthesis associated cell cycle protein)
- MEGF8 (multiple EGF like domains 8)
- CFAP300 (cilia and flagella associated protein 300)
- STK36 (serine/threonine kinase 36)
- SPAG1 (sperm associated antigen 1)
- TMEM67 (transmembrane protein 67)
- DRC4 (dynein regulatory complex subunit 4)
- CFAP74 (cilia and flagella associated protein 74)
- DNAI2 (dynein axonemal intermediate chain 2)
- ODAD1 (outer dynein arm docking complex subunit 1)
- CILK1 (ciliogenesis associated kinase 1)
- CEP290 (centrosomal protein 290)
- NME8 (NME/NM23 family member 8)
- CSPP1 (centrosome and spindle pole associated protein 1)
- CIROZ (ciliated left-right organizer protein containing ZP-N domains)
- DNAH1 (dynein axonemal heavy chain 1)
- CCDC39 (coiled-coil domain 39 molecular ruler complex subunit)
- MYCN (MYCN proto-oncogene, bHLH transcription factor)
- B9D1 (B9 domain containing 1)
- ODAD4 (outer dynein arm docking complex subunit 4)
- NEK10 (NIMA related kinase 10)
- TMEM216 (transmembrane protein 216)
- RSPH1 (radial spoke head component 1)
- GDF1 (growth differentiation factor 1)
- DNAAF19 (dynein axonemal assembly factor 19)
- DAND5 (DAN domain BMP antagonist family member 5)
- TMEM231 (transmembrane protein 231)
- NME5 (NME/NM23 family member 5)
- TCTN1 (tectonic family member 1)
- NPHP3 (nephrocystin 3)
- YARS1 (tyrosyl-tRNA synthetase 1)
- TXNDC15 (thioredoxin domain containing 15)
- DNAAF11 (dynein axonemal assembly factor 11)
- CLXN (calaxin)
- RPGRIP1L (RPGRIP1 like)
- CFC1 (cryptic, EGF-CFC family member 1)
- DNAAF4 (dynein axonemal assembly factor 4)
- TMEM237 (transmembrane protein 237)
- RPGR (retinitis pigmentosa GTPase regulator)
- CFAP45 (cilia and flagella associated protein 45)
- CCDC40 (coiled-coil domain 40 molecular ruler complex subunit)
- NSD2 (nuclear receptor binding SET domain protein 2)
- DNAL1 (dynein axonemal light chain 1)
- MYRF (myelin regulatory factor)
- ODAD2 (outer dynein arm docking complex subunit 2)
- ATP6AP1 (ATPase H+ transporting accessory protein 1)
- MMP21 (matrix metallopeptidase 21)
- GPC3 (glypican 3)
- CCNO (cyclin O)
- RAB23 (RAB23, member RAS oncogene family)
- GPC4 (glypican 4)
- GAS2L2 (growth arrest specific 2 like 2)
- CREBBP (CREB binding lysine acetyltransferase)
- CFAP298 (cilia and flagella associated protein 298)
- DNAJB13 (DnaJ heat shock protein family (Hsp40) member B13)
- FOXJ1 (forkhead box J1)
- PPP2R3C (protein phosphatase 2 regulatory subunit B''gamma)
- CFAP221 (cilia and flagella associated protein 221)
- HYDIN (HYDIN axonemal central pair apparatus protein)
- FRYL (FRY like transcription coactivator)
- CDON (cell adhesion associated, oncogene regulated)
- PRIM1 (DNA primase subunit 1)
- ZIC3 (Zic family zinc finger 3)
- DRC2 (dynein regulatory complex subunit 2)
- DNAH7 (dynein axonemal heavy chain 7)
- OFD1 (OFD1 centriole and centriolar satellite protein)
- CC2D2A (coiled-coil and C2 domain containing 2A)
- DNAI1 (dynein axonemal intermediate chain 1)
- LETM1 (leucine zipper and EF-hand containing transmembrane protein 1)
- MKS1 (MKS transition zone complex subunit 1)
- RBSN (rabenosyn, RAB effector)
- LRRC56 (leucine rich repeat containing 56)
- WDR35 (WD repeat domain 35)
- SPEF2 (sperm flagellar and cilia associated 2)
- DNAAF5 (dynein axonemal assembly factor 5)
- CTBP1 (C-terminal binding protein 1)
- DNAAF6 (dynein axonemal assembly factor 6)
- RSPH9 (radial spoke head component 9)
- FGFRL1 (fibroblast growth factor receptor like 1)
- RPGRIP1 (RPGR interacting protein 1)
- ZMYND10 (zinc finger MYND-type containing 10)
- ACVR2B (activin A receptor type 2B)
- DNAH5 (dynein axonemal heavy chain 5)
- EP300 (EP300 lysine acetyltransferase)
- LTBP4 (latent transforming growth factor beta binding protein 4)
- TTC12 (tetratricopeptide repeat domain 12)
- EXOC2 (exocyst complex component 2)
- TMEM107 (transmembrane protein 107)
- B9D2 (B9 domain containing 2)
- DNAAF2 (dynein axonemal assembly factor 2)
- WT1 (WT1 transcription factor)
- RSPH3 (radial spoke head 3)
- RSPH4A (radial spoke head component 4A)
- DNAAF1 (dynein axonemal assembly factor 1)
- ODAD3 (outer dynein arm docking complex subunit 3)
- DNAAF3 (dynein axonemal assembly factor 3)
- DAW1 (dynein assembly factor with WD repeats 1)
- DNAH9 (dynein axonemal heavy chain 9)
- DRC1 (dynein regulatory complex subunit 1)
- CENPF (centromere protein F)
- BRWD1 (bromodomain and WD repeat domain containing 1)
- CPLX1 (complexin 1)
